Organism: Homo sapiens
Source: miEAA, Cellular miRNAome Highly expressed mature

microRNAs (14):
hsa-let-7a-5p, hsa-let-7f-5p, hsa-let-7i-5p, hsa-miR-100-5p, hsa-miR-10a-5p, hsa-miR-10b-5p, hsa-miR-126-3p, hsa-miR-126-5p, hsa-miR-181a-5p, hsa-miR-21-5p, hsa-miR-22-3p, hsa-miR-26a-5p, hsa-miR-30a-5p, hsa-miR-92a-3p

microRNA set: Highly expressed in Endothelial cell aortic
